microRNA set: Spinal Cord
Species: Mus musculus
Database: miEAA, miRWalk Organs mature

microRNAs (2):
mmu-miR-124-3p, mmu-miR-219a-5p
